Set: TG(22:0/22:5(4Z,7Z,10Z,13Z,16Z)/20:5(5Z,8Z,11Z,14Z,17Z))
Species: Homo sapiens
Database: Harmonizome dataset HMDB Metabolites of Enzymes
Link: http://www.hmdb.ca/metabolites/HMDB46827
Set type: metabolite
Association: protein-metabolite associations by manual literature curation
Measurement: association by literature curation

Genes (34):
- APOA1 (apolipoprotein A1)
- APOA4 (apolipoprotein A4)
- APOA5 (apolipoprotein A5)
- APOB (apolipoprotein B)
- APOC3 (apolipoprotein C3)
- APOE (apolipoprotein E)
- CD36 (CD36 molecule (CD36 blood group))
- CEL (carboxyl ester lipase)
- CES1 (carboxylesterase 1)
- CETP (cholesteryl ester transfer protein)
- CPT1A (carnitine palmitoyltransferase 1A)
- CPT1B (carnitine palmitoyltransferase 1B)
- CPT2 (carnitine palmitoyltransferase 2)
- DGAT1 (diacylglycerol O-acyltransferase 1)
- DGAT2 (diacylglycerol O-acyltransferase 2)
- LIPA (lipase A, lysosomal acid type)
- LIPC (lipase C, hepatic type)
- LIPE (lipase E, hormone sensitive type)
- LIPF (lipase F, gastric type)
- LIPG (lipase G, endothelial type)
- LPL (lipoprotein lipase)
- MGLL (monoglyceride lipase)
- MOGAT1 (monoacylglycerol O-acyltransferase 1)
- MOGAT2 (monoacylglycerol O-acyltransferase 2)
- MOGAT3 (monoacylglycerol O-acyltransferase 3)
- MTTP (microsomal triglyceride transfer protein)
- P4HB (prolyl 4-hydroxylase subunit beta)
- PLB1 (phospholipase B1)
- PNLIP (pancreatic lipase)
- PNLIPRP1 (pancreatic lipase related protein 1)
- PNLIPRP2 (pancreatic lipase related protein 2 (gene/pseudogene))
- PNPLA3 (patatin like domain 3, 1-acylglycerol-3-phosphate O-acyltransferase)
- PNPLA4 (patatin like domain 4, phospholipase and triacylglycerol lipase)
- SLC27A1 (solute carrier family 27 member 1)
